ISL1 (ISL LIM homeobox 1)
Homo sapiens, DoRothEA, low-confidence levels D and E

Confidence scale: A (highest, curated) to E (lowest, predicted from motifs or co-expression)

Confidence E, positive mode of regulation (488):
TLX1 PTGFR BCL9 EXO1 PIGA DDIT3 EVI5 LIMCH1 MINPP1 RRP7A RPP30 DRC1 TAS2R43 COX5B GC BRSK2 CACNB3 PARD6G AIRIM TRIM4 CST1 UGT1A7 PPM1L MRPS9 CABLES1
S100A7 CLN8 ZNF384 ZNF157 PAPPA RGS22 ABCC9 ERCC5 VDAC1 FGF10 GLYR1 ZNF43 PLEKHM1 ARHGAP29 PLCB3 CT83 CFAP44 HES5 PODN MIXL1 FAH NMT2 NUMA1 MMS19 CCDC185
SAMD11 ZNF423 CHRM2 AGAP5 CREM CLRN3 ITGA7 MCOLN3 ATF7 ARL14 ABLIM1 SNW1 MYL12B FFAR1 IPO7 HNRNPU MINK1 CELF1 DENND4C AKAP12 CBLN4 SMTNL2 SIX3 SLC2A12 SURF2
PDGFA TFE3 AGTR2 LIN37 WWP2 KCNMB2 KPNA1 NFASC CPA5 CFAP46 DVL2 HDHD2 SPMAP2 KANK1 ANO3 FAM184A APOA1 TBCK ZFPM2 CDC37L1 ZNF185 HTR3B MUC17 COMMD4 ZNF320
MYO5B PRMT1 PLPPR1 USP35 TMEM145 BRD1 B3GNT9 MID1 MEIS2 DOCK2 SLC2A11 ST6GALNAC5 HR CADPS2 CSHL1 KRTAP4-9 SPAG16 NUMB CGREF1 PGK1 NKRF SCAF1 PRPSAP2 ZNF19 TMEM40
PLEC AGAP9 CLEC4F MAEL CSH2 LCE4A CAPN6 HIGD1A PITPNM1 DEFB127 RTP3 CAPN3 VWA5B2 HIGD2A RFX3 CTF1 CDKAL1 KCNH7 RASGRP2 SCG3 CTNNA2 CSMD1 PMEPA1 SGPP2 NRK
PAX6 MYO1B RPL10L CHLSN IRAG1 MALT1 AKNA TRIM16 ANKMY1 WDR25 CALD1 CDC45 RALB OXER1 CA9 C4orf33 OGDHL SMAD6 PTOV1 PRKCD TMX1 PRPH FAT2 SEMA6A TAS2R14
IL16 ST8SIA6 PARP2 OR4B1 CNBP ZSCAN29 ST8SIA1 ADAMTS18 LMO1 PHACTR2 DACH1 C11orf87 PIERCE1 SUPT6H MTARC2 INCA1 SHC1 SPRR3 PYDC2 GPRASP3 ZFP62 S100A7A FBXO28 ADGRF1 WDR44
CIAO2A CLUH SPACA3 FERMT2 KLK4 CSTPP1 DDX3X HDGF PSMB9 CACNA1A DPYSL2 SALL3 ABTB3 TAS2R30 SPRYD7 CACNG2 ZNF586 ACSF3 KLRK1 TFB1M CYP39A1 KBTBD2 GATA5 KLF17 WT1
CPNE4 HP1BP3 BCDIN3D PTH AMBN WEE2 CNTN4 NKX6-2 PAXIP1 SDR42E1 PRTG TTR XPNPEP2 MON2 ZNF41 FGD4 SLITRK2 TEK POP1 PHLDB1 SLC10A2 WARS1 CYLD UBTF DAB1
UFD1 PHF21B ZNF727 ATP6V1B1 IRX2 MEIS3 SLC22A9 B4GALNT3 CCDC28A UTY MLXIP ADAMTS14 FRAS1 COL22A1 ZNF221 PRR30 SPZ1 IQCF3 GCG FGFRL1 ANKRD11 YIPF4 MEF2C ZMYND8 GFOD1
NCAM1 HSD17B3 SLC38A6 PNPLA2 ASTN2 ATG14 ZNF556 TRIM46 HTR3D SLPI CES2 DLC1 SLC4A8 PRR27 TTC21A RIMS2 GREM1 OR2A12 STX7 FHAD1 SLC47A1 ZMIZ1 CDH2 SPINK14 ZCWPW1
CAPN8 AGAP6 TTLL9 SLC6A2 HSD17B12 NKX2-3 EML5 ATP5IF1 CILK1 SYNPO2 CER1 NCLN DUSP26 CXXC1 CNOT12 RAB3GAP1 BARX1 CHD2 CA3 TATDN1 SCFD1 DNASE1L1 DEFB104A GSAP SLC9C2
FRYL SRRD PGPEP1 MYOM3 IAPP HELZ2 CDK2AP1 ZKSCAN4 SNRPF GPC6 IGF2 KIAA0319 GAS7 COL23A1 MBLAC1 LIN54 BANF2 IFT20 UBR2 AIMP1 ADAM2 KAZALD1 HNRNPF MME KNDC1
SLC35D4 PRR19 TAP1 GARIN5B FBH1 ATAT1 RARB TBC1D15 VEZT OR2T6 HSPG2 TMIGD1 FRMD5 NUAK2 SIRPA ZNF219 SPATA13 CNPY3 MTUS2 ACTRT2 AQP2 SGIP1 CCDC89 DOP1A DEFB123
PIK3R1 PDGFB CXCR1 EVX1 TBATA TAS2R50 TAS2R31 SLC10A4 STYXL2 C10orf90 ANAPC1 ETF1 B4GALT3 CHGA RNPEPL1 GH1 GRIK2 MGAT4D GDPD3 UBXN2A LIN7C EPHA10 TMEM263 TUNAR L1CAM
SPMIP9 MTMR1 RAP1GAP2 GAD1 CEP70 PCDH1 DLK2 YIPF7 RIN2 SIPA1L2 PPRC1 UBE2A MYLK TTBK1 ALDH16A1 GABARAP TRIM16L PTH2R PLXNC1 DDX19B PAQR6 FAM153B SYCE3 SASH3 NRXN2
HAVCR1 TOX4 TMEM253 HOXB8 ARHGEF12 KIF7 CASR MRPS2 STRIP2 ARMCX3 ITK OR52R1 NYAP2 FOLR1 TRMT61B TAC1 ETNK1 SDF2 GH2 UBE2F CCAR2 TRAPPC14 AFTPH POPDC3 AOC3
ARTN ZNF839 SPACA7 AMZ1 PRKN LACC1 CTIF LONRF1 SPRR4 TAS2R46 CTLA4 DCLK1 TEP1 SHROOM4 HOXC8 TARS3 AKAP4 TNFAIP6 SCAND1 PRCC PITX2 NTNG1 NTM SPTLC1 TBPL1
SLC24A2 EBF2 OTOP3 BCR ARL5C MX2 FBXO39 GCGR LSAMP DHX38 TP53BP1 ATP5MC3 UQCRFS1
